# chemical compound accumulation: decreased (glutathione)

Organism: Nakaseomyces glabratus CBS 138
Source: Candida Genome Database phenotype annotations

Genes whose perturbation gives this phenotype (1):
- HEM2 (porphobilinogen synthase HEM2): unspecified, haploid, classical genetics, EMS mutagenesis PMID:9654753

Parent terms: is a chemical compound accumulation: decreased
